# TP53 Regulates Transcription Of Additional Cell Death Genes With Uncertain Roles In P53-Dependent Apoptosis R-HSA-6803205

Organism: Homo sapiens
Source: Enrichr library Reactome 2022
Set type: genes taking part in a curated pathway
Resource: https://reactome.org/download-data

Genes (14):
- BCL2L14 (BCL2 like 14)
- BCL6 (BCL6 transcription repressor)
- BIRC5 (baculoviral IAP repeat containing 5)
- MPZ (myelin protein zero)
- NDRG1 (N-myc downstream regulated 1)
- PERP (p53 apoptosis effector related to PMP22)
- PPP1R13B (protein phosphatase 1 regulatory subunit 13B)
- RABGGTA (Rab geranylgeranyltransferase subunit alpha)
- RABGGTB (Rab geranylgeranyltransferase subunit beta)
- TP53 (tumor protein p53)
- TP53BP2 (tumor protein p53 binding protein 2)
- TP53I3 (tumor protein p53 inducible protein 3)
- TP63 (tumor protein p63)
- TP73 (tumor protein p73)
